COLO668 (part 1 of 2)
Homo sapiens, Harmonizome dataset CCLE Cell Line Gene CNV Profiles

disease: carcinoma, oat cell (Cell Line Ontology, CLO_0002549)

Set type: cell line
Association: gene-cell line associations by copy number variation of gene across cell lines
Measurement: copy number variation by microarray

High copy number (2093):
NFYC, NT5C1A, PPIE, RIMS3, ZFP69B, ZFP69, NFYC-AS1, OXCT2, MACF1, BMP8A, BMP8B, SMAP2, EXO5, HPCAL4, ZNF684, HEYL, SLC9A1, MYCL, MFSD2A, TRIT1, CAP1, SFN, PIGV, ZDHHC18, NR0B2,
GPATCH3, GPN2, NUDC, KDF1, TRNP1, TENT5B, ARID1A, TMCO2, ZMPSTE24, COL9A2, LINC01310, MIR378F, HNRNPR, RUNX3, ZNF436-AS1, ZNF436, HTR1D, RPL11, ELOA, ELOA-AS1, ID3, GALE, LYPLA2, HMGCL, E2F2,
PITHD1, CNR2, FUCA1, NIPAL3, RCAN3AS, RCAN3, TCEA3, ASAP3, IL22RA1, STPG1, IFNLR1, MDS2, CLIC4, LOC284632, GRHL3, MYOM3, SRSF10, PNRC2, HMGN2, MIR1976, RPS6KA1, C12orf42, STAB2, SRRM1, LOC100506801,
LINC00485, ASCL1, PPP1R8, SCARNA1, STX12, FAM76A, IFI6, FGR, PAH, AHDC1, C1QB, MIR4684, C1QC, C1QA, EPHA8, TEX46, MIR3115, MIR4253, KDM1A, EPHB2, LUZP1, FGF7P3, ALPL, RAP1GAP, USP48,
AMER2, LDLRAD2, HSPG2, TPTE2P1, PABPC3, RPA2, PTAFR, SMPDL3B, CPAP, ATP12A, MTUS2-AS1, RLF, RNF17, SLC46A3, SLC7A1, MEDAG, TEX26-AS1, LINC00426, LINC00398, C1QTNF9, GPR180, MIR4499, TGDS, DCT, BRAP,
PDIK1L, LOC646471, MTFR1L, SELENON, MIR3917, PAQR7, AUNIP, SLC30A2, TRIM63, LDLRAP1, STMN1, EXTL1, PAFAH2, MAN1C1, MACO1, RHCE, SYF2, DRAM1, UBL3, WASHC3, IGF1, PMCH, PARPBP, NUP37, MED18,
SESN2, ATP5IF1, DNAJC8, AJAP1, LINC00544, LINC00297, KATNAL1, HMGB1, USPL1, PHETA1, SH2B3, FAM43B, HP1BP3, CAMK2N1, MUL1, SH2D5, KIF17, LINC01141, PINK1, DDOST, EIF4G3, ECE1, SOX21, ALOX5AP, PHACTR4,
GMEB1, SNHG3, RCC1, TAF12, TRNAU1AP, RNU11, RAB42, SNORD99, SNORA61, SNHG12, SNORA16A, SNORA44, THEMIS2, HSPH1, WDTC1, LOC644961, RPL21P28, FCN3, SYTL1, CD164L2, MAP3K6, TMEM222, GPR3, SHISA2, GPR12,
RNF6, CDK8, XKR8, WASF3, RNU6-78P, MTMR6, MIR548AC, TPTE2P6, RXFP2, NUP58, MTIF3, GTF3A, POMP, RASL11A, SNORD102, SNORA27, RPL21, SLC41A2, GSX1, POLR1D, ALDH1L2, LNX2, MTUS2, RNU6-67P, SGCG,
NT5DC3, LINC00327, BASP1P1, SPATA13-AS1, MIR2276, SACS, WNT4, SPATA13, PCOTH, C1QTNF9B, MIPEP, LINC00424, ZDHHC20, MICU2, SKA3, MRPL57, SAP18, FGF9, MIPEPP3, GJB6, LATS2, XPO4, EEF1AKMT1, LOC284661, DHDDS,
LIN28A, EPB41, PTPRU, SRSF4, YTHDF2, MECR, TMEM200B, VWA5B1, GJA3, GJB2, NCMAP, FAM110D, ZNF593, CKAP4, TCP11L2, CNKSR1, CATSPER4, SH3BGRL3, CEP85, MIR4497, NUAK1, TRPV4, RPL6, GLTP, TCHP,
OAS1, GIT2, PADI6, OAS3, PADI4, RPH3A, OAS2, RCC2, C12orf76, ANKRD13A, RSRP1, SDHB, ATXN2, PADI2, PADI1, GPX7, SHISAL2A, COA7, ZYG11B, VAMP3, UTS2, PER3, MIR4417, TDG, HSP90B1,
UQCC6, MIR3652, ORC1, PRPF38A, CC2D1B, TTC41P, TNFRSF9, CYP4A11, SMIM1, CYP4X1, GFOD3P, CCDC27, PARK7, LINC01134, ERRFI1, LHX5, LRRC47, DFFB, C1orf174, SDSL, SDS, PLBD2, CEP104, EEF1DP3, MIR4632,
CFAP73, SLC8B1, DDX54, RITA1, DRC10, TPCN1, RNF11, C1orf185, CCDC63, PPP1CC, HVCN1, NUDT15, SUCLA2, MYL2, VHRT, ITM2B, RB1-DT, EBPL, ARL11, KPNA3, RCBTB1, ZBTB40, OSBPL9, N4BP2L1, ZAR1L,
USP12, MICOS10P1, N4BP2L2-IT2, N4BP2L2, EPS15, EYA3, KCTD4, LINC00330, SIAH3, MPHOSPH8, ERICH6B, CBY2, PSPC1, SNORA31, TPT1, HTR2A, LINC00563, SLC25A30, COG3, LCP1, RUBCNL, RNU6-66P, TPT1-AS1, CPB2, CPB2-AS1,
ZC3H13, ESD, LINC00442, RNU6-52P, TUBA3C, PAN3-AS1, WASHC4, PAN3, MIR3922, LINC00421, URAD, FLT1, ANKRD26P3, PADI3, MIR761, IL17D, ZMYM2, CRYL1, IFT88, BRCA2, MIR4689, TNFRSF19, TPTE2, GTF2F2, CD52,
UBXN11, CRYBG2, ZNF683, MAPKAPK5-AS1, ADAM1A, ALDH2, CSNK1A1L, EXOSC8, ALG5, SUPT20H, FOXN4, FICD, ISCU, SART3, CMKLR1, TBX5, TBX5-AS1, WSCD2, CCNA1, RFXAP, SERTM1, ACACB, SMAD9, TMEM263, MAB21L1,
MTERF2, PLA2G5, PLA2G2F, PLA2G2D, ZYG11A, PLA2G2C, UBXN10, POLR3B, PLA2G2A, LINC00457, OPRD1, FAM222A, FAM222A-AS1, MED4-AS1, MED4, SOHLH2, SPART-AS1, SPART, DCLK1, ERP29, TMEM116, CYP4A22, KLHDC7A, MIR4695, ALDH4A1,
TAS1R2, FLT3, PAX7, PLA2G2E, OTUD3, AKR7A2, SLC66A1, EMC1, AKR7A3, MRTO4, LOC100506730, IGSF21, ACTL8, UTP20, SPIC, IFT81, ARL1, SLC17A8, USP30-AS1, SVOP, DAO, GAS2L3, MMAB, ALKBH2, USP30,
UNG, ANO4, SSH1, MVK, SLC5A8, NR1H4, TMEM50A, TXNDC12, BTF3L4, KTI12, RAB3B, HCFC2, NFYB, GNPTAB, C12orf75, LOC100505978, MYBPC1, SYCP3, CHPT1, DMRTA2, TRPC4, CDKN2C, POSTN, LINC00571, LINC00547,
UFM1, RASAL1, PIN1P1, E2F7, ATP13A2, MFAP2, KIAA2013, FOXE3, FOXD2-AS1, FOXD2, CMPK1, PLOD1, TUT4, ZFYVE9, MIIP, RIC8B, MFN2, ARHGEF10L, RFX4, LOC100287944, TNFRSF8, CYP4Z2P, CYP4B1, NOL9, PLEKHG5,
TRABD2B, TAS1R1, TNFRSF25, WRAP73, TPRG1L, THAP3, PHF13, ZBTB48, DNAJC11, KLHL21, CYP4Z1, HTR6, NBL1, MICOS10, MICOS10-NBL1, LINC01346, RNF186, TMCO4, TP73, NAA25, DTX1, CAPZB, DRAXIN, MAD2L2, FBXO2,
FBXO6, DISP3, TRAFD1, LINC00366, AGTRAP, MTHFR, RBM19, RNU6-48P, CFAP107, AADACL4, DHRS3, AADACL3, TNFRSF1B, PRAMEF12, SUGT1P3, NHLRC3, PARP4, WBP4, ZMYM5, CUX2, MTRF1, MIR5006, OR7E37P, NAA16, RGCC,
MIR4305, VWA8-AS1, KBTBD7, VWA8, KBTBD6, COG6, AKAP11, TNFSF11, NRDC, LHFPL6, ANAPC7, TCTN1, SLC35D1, MORN3, C1orf141, ORAI1, SERBP1, IL12RB2, IL23R, FREM2, CDA, PROSER1, INSL5, STOML3, DNAI4,
MIER1, SETDB2, LINC00462, DYNLT5, CAB39L, PHF11, MLNR, RCBTB2, CYSLTR2, CDADC1, APPL2, LINC00332, LINC00548, CTAGE10P, ECHDC2, PODN, MIR3117, SLC1A7, FNDC3A, NBEA, RPE65, DEPDC1, RFC3, MIR34A, TTC39A,
PDS5B, FAM216B, LINC00339, ATPAF1, TEX38, EFCAB14-AS1, EFCAB14, LACC1, CCDC122, TSC22D1-AS1, NUFIP1, GPALPP1, NRAD1, SMIM2-IT1, SERP2, TSC22D1, MAGOH, CZIB, CPT2, CDX2, PDX1, PRDM2, B3GLCT, ATP5F1EP2, MATN1-AS1,
MATN1, MIR4420, LAPTM5, ENOX1, CORO1C, SELPLG, TMEM119, TBX3, PRDM4, ASCL4, PWP1, FAAHP1, TAL1, PDZK1IP1, LINC00853, STIL, HES2, ESPN, MIR4252, CRY1, NBPF3, SERINC2, UBR4, AKR7L, KCTD10,
MIR320D1, MIR621, SLC25A15, MRPS31, UBE3B, DEPDC4, SCYL2, ACTR6, GOLGA2P5, MIR1827, SETD1B, LINC01089, HPD, HPDL, MUTYH, TOE1, RHOF, MMACHC, PRDX1, CCDC163, NASP, RPS15AP10, CCDC17, TMEM69, GPBP1L1,
TMEM120B, ANKRD13C-DT, DMRTB1, SLC25A3P1, UROD, HECTD3, ZSWIM5, TEX26, GPR153, HES3, RPL22, ACOT7, RNF207, ICMT, CHD5, CSRP2, ZDHHC17, NDUFA12, ANKRD13C, LOC100507564, TPTE2P5, LRRC40, LRRC7, NPPA, NPPA-AS1,
NPPB, CLCN6, GLT8D2, DFFA, CORT, CENPS-CORT, CENPS, ANGPTL7, MTOR-AS1, UBIAD1, MIR551A, HECTD4, FBXO44, ANKRD20A9P, ELF1, VPS13D, ATP2A2, DGKH, NDC1, RNF34, RAD9B, ARPC3, PPTC7, RNU6-64P, MIR4303,
MIR1251, MIR135A2, GPN3, VPS29, FAM216A, MIR5007, ALG6, FOXD3, DLEU2L, ITGB3BP, LINC00466, PGM1, ST13P4, LPAR6, SRSF11, PRAMEF1, SPRYD7, MIR3613, KCNRG, TRIM13, SDC3, SCP2, MIR1297, CCDC70, TMEM272,
DHRS12, WDFY2, MIR4703, DIO1, YIPF1, IFT25, NEDD1, MIR1262, DIRAS3, ANAPC5, MIR16-1, MIR15A, DNAJC6, MIR186, ZRANB2, DLEU1, ZRANB2-AS1, GPR157, LDC1P, COL16A1, LINC01226, PEF1, WLS, KL, STARD13-AS,
LINC00423, RNU6-76P, KNCN, MKNK1-AS1, DMBX1, ATP8A2, MKNK1, MOB3C, LINC00558, CDC42, NKAIN1, PDPN, MIR4422, TMEM201, SLC45A1, MAPKAPK5, VPS36, PSMD9, CKAP2, SLC2A5, SLC2A7, SGIP1, THSD1, LOC728739, NSUN4,
FAAH, CA6, SKINT1L, LOC400736, MIR5095, FABP3, ACAD10, KLHL27, UTP14C, ALG11, BCL7A, LINC01144, AKR1A1, TESK2, CFAP251, CTH, PLPP3, TMEM53, MIR5584, EIF2B3, CNMD, SUGT1, OLFM4, KIF2C, SNORD46,
SNORD55, BEST4, SNORD38B, SNORD38A, RPS8, DYNLT4, BTBD19, PLK3, PTCH2, MIR759, PCDH8, CCDC59, EID3, BTG1, BBS10, CLLU1-AS1, CLLU1, OSBPL8, KRT19P2, MIR492, KCNAB2, PLEKHG7, LRP8, ELAVL4, PRKAA2,
TSPAN1, LURAP1, POMGNT1, NMNAT1, TPTE2P3, C8B, RBP7, TARDBP, MASP2, MTOR, SRM, EXOSC10, CIROZ, PEX14, CPLANE2, ARHGEF19, LOC643770, SPATA21, SLC9A7P1, SLC5A9, TMEM233, CAMKK2, MRPS31P5, CELA3A, ARMH1,
MLXIP, KDM2B, P2RX4, FAF1, GLIS1, MIR4794, CCDC92, TRG-AS1, BSDC1, FAM229A, MARCKSL1, TSSK3, SNRNP40, SNORD103B, SNORD103A, SNORD103C, TTC4, DLEU7, DLEU7-AS1, RNASEH2B-AS1, GADD45A, MIR4254, GNG12, FAM124A, TINAGL1,
HCRTR1, ZCCHC17, MIR4251, PRDM16-DT, ACTRT2, GNG12-AS1, AK4, SFPQ, ATP7B, MIR4472-2, ANGPTL3, GSTT4, NOPCHAP1, CYB5R5, MRPL37, CDCP2, PEBP1, VSIG10, RFC5, WSB2, TMEM59, MIR4781, LDLRAD1, BEND5, LOC100507634,
USP24, ATP6V0A2, ARHGEF16, MEGF6, NEGR1-IT1, TCEANC2, LRRC38, BSND, TMEM61, MIR4426, PCSK9, PDE4B, PRAMEF16, UQCRH, LRRC41, RAD54L, PARS2, LZIC, SUDS3, FGD6, CCDC169, CCDC169-SOHLH2, PTPN11, IFFO2, VEZT,
MIR331, MIR3685, RB1, FOXO1, LINC00598, METTL25, NTS, CTNNBIP1, HNRNPA1L2, GARIN6, RNF220, MIR620, LINC01619, DMAP1, KLF17, ERI3, NR2C1, RNU6-71P, FYB2, UBE4B, NAV3, C8A, CASZ1, PGD, USP44,
NECAP2, ATG4C, NEK3, NEK5, ZBTB8B, DNAJB4, GIPC2, SZRD1, SLC25A3, SNORA53, PIK3CD-AS1, PRKAB1, EPSTI1, P2RX7, MIR3671, MIR101-1, HSPB8, RNASEH2B, METAP2, LINC00934, DIABLO, B3GNT4, IL31, VPS33A, LRRC43,
RAVER2, FBXO42, CSMD2-AS1, HMGB4, CACHD1, AACS, ADGRB2, KPNA6, EFCAB7, CDK2AP1, LCK, HDAC1, MIR3605, SBNO1, LINC01465, MIRLET7I, MON2, LEPROT, DNAH10, EEA1, SERPINE3, MIR5693, KHDRBS1, PUM1, TMEM39B,
GUCY1B2, MROH7, MROH7-TTC4, ZBTB8A, PRR20A, PRR20B, PRR20C, PRR20D, PRR20E, MIR4498, RBBP4, FNDC5, S100PBP, SYNC, TSLIG1, RAB35, RGPD4, YARS1, AVPR1A, NHSL3, ROR1, ATP2B1-AS1, ASB17, DLEU2, KIAA0319L,
NCDN, MAP1LC3B2, LINC00173, DOCK7, USP1, L1TD1, SSBP3, ABTB3, KANK4, HPCA, TMEM54, CROCCP3, TACSTD2, PRAMEF17, OMA1, CLSPN, C1orf216, DCN, EPHA2, MIR1252, NOS1, RMST, INTS6, MYO1H, AMDHD1,
H6PD, MIR5700, CEP83-DT, PRDM16, TM2D1, SOCS2-AS1, SOCS2, MIR617, TTC22, CSF3R, PRAMEF14, AZIN2, AK2, ZNF362, TRIM62, PRAMEF15, PRAMEF9, MIR1178, PAWR, SPEN-AS1, KITLG, RLIG1, CEP290, TMTC3, ZC3H11D,
GJB5, GJB4, GJB3, GJA4, RASSF9, CIT, PIGK, BICDL1, ALX1, SNRPF, CLSTN1, TRAPPC3, MAP7D1, TMEM51-AS1, PHLDA1, MED13L, UBE2N, MRPL42, CCDC24, B4GALT2, DPH2, ATP6V0B, IPO13, ARTN, LOC100129534,
NPHP4, PIK3CD, IFI44, SPSB1, IFI44L, PTGFR, ADGRL2, TMPO, TMPO-AS1, HNF1A-AS1, HNF1A, OASL, C12orf43, STARD13, HCAR3, HCAR1, RSRC2, HCAR2, UQCRHL, CTRC, CASP9, CELA2B, CELA2A, EFHD2, KNTC1,
MIGA1, PCDH20, GABRD, FUBP1, NEXN, TXLNA, DENR, LOC100507091, DCDC2B, CCDC28B, EIF3I, IQCC, FAM167B, TMEM234, MTMR9LP, C1orf94, MTRFR, KSR2, MPHOSPH9, ZSCAN20, PHC2, SLC25A34, AGMAT, FBLIM1, DDX55,
DNAJC16, TMEM82, RNF19B, STK40, ZNF664, MAST2, LSM10, PTP4A2, PTGER3, ENO1-AS1, ENO1, LIN7A, MIR618, CEP83, PLXNC1, POC1B-GALNT4, GALNT4, PSMB2, ATP2B1, TFAP2E, MSH4, SNORD45A, SNORD45C, RABGGTB, SNORD45B,
ACADM, MIR3169, ZMYM4, SPRING1, FAM151A, RNFT2, HRK, TEKT2, COL8A2, ADPRS, NFIA, AGO4, ELK3, APAF1, IKBIP, CDK17, HSD52, JUN, JUN-DT, MYSM1, KERA, LUM, TSPAN19, LRRIQ1, ZBTB17,
SRARP, SPEN, LINC00550, PRAMEF19, LOC391003, FPGT, ERICH3, HAL, LTA4H, TMCC3, MYF5, MYF6, ATXN8OS, ZRANB2-DT, CRADD, NTN4, GLIPR1L1, GLIPR1L2, MRPS15, LHX8, PPCS, C1orf210, ZMYM1, TMEM35B, LOC653160,
ACADS, NAP1L1, DAB1, PTPRQ, HES5, PRXL2B, PLCH2, LOC115110, TNFRSF14, PANK4, MMEL1, SRRM4, MIR4255, SLC44A5, MORN1, GAS6-DT, SLC6A9, RER1, PEX10, DIAPH3-AS2, TDRD3, DIAPH3-AS1, SKI, FAAP20, GAS6,
DIAPH3, FBXO21, RILPL2, TESC, KMT5A, RXYLT1, CSMD2, TMEM52, CALML6, EVA1B, MNMIP1, USP33, KICS2, RAP2A, PCDH9-AS2, TMEM132B, PPP1R12A, PCDH9-AS3, ABCB9, MIR4304, ARL6IP4, OGFOD2, VPS37B, HIP1R, EDNRB,
RFLNA, PITPNM2, CCDC62, SNRNP35, SPOCD1, THRAP3, RILPL1, MIR3908, DDI2, DHX37, TMED2, AGO1, RPLP0, GCN1, PPM1H, MIR4711, OSCP1, CYP2J2, HOOK1, LINC00331, ACOT11, ZZZ3, TTC34, SLC6A15, WASF2,
AGO3, DHCR24, MIR3665, SCEL, LINC00446, SLAIN1, ZMYM6, C1orf87, CROCC, FAM131C, HSPB7, CLCNKB, CHST11, CLCNKA, CAPS2, CLIP1-AS1, ADGRL4, HYI, MED8, SZT2, ST6GALNAC3, PTPRF, CFAP74, SMIM12, DLGAP3,
MBNL2, SLC66A2, TXNL4A, HSBP1L1, SLITRK1, PRAMEF11, MIR5581, MEAF6, ZC3H12A, LITATS1, ACOD1, SPPL3, ZMYND12, BTF3P11, PPIH, SYT1, CCDC30, YBX1, LOC100129924, ZNF691, C1orf50, P3H1, CLDN19, SVBP, ERMAP,
SLC2A1-DT, TMEM125, LOC728084, UOX, SAMD13, DNASE2B, POP5, MIR4700, UNC119B, MLEC, SCARB1, CABP1, ST6GALNAC5, OTOGL, UBE2U, MKRN9P, LINC00348, PXN-AS1, PXN, GRIK3, SWINGN, LINC00552, ZCCHC8, GRK1, TMEM255B,
GAS6-AS1, ATP4B, CLIP1, PRKCZ, KDM4A-AS1, KDM4A, CHAMP1, KCNG2, NADK, CAMTA1, LINC00615, CCER1, RBFA, FBXL3, CLN5, PCDH17, MYCBP2-AS1, NDFIP2-AS1, RBM26-AS1, MIR5188, UBC, PRAMEF20, BRI3BP, PPFIA2, MIR4699,
ACSS3, POU4F1, OBI1, RNU6-69P, ZNHIT6, CCN1, RNU5D-1, RNU5E-1, TAOK3, EIF2B1, KCNC2, ATXN7L3B, PCCA-AS1, TMTC4, SLITRK6, CELA3B, LINC00333, RSPO1, RIMKLA, KCTD12, MYCBP2, PRKACB, CDC20, ELOVL1, SLC2A1,
GNG5, RPF1, CFAP57, EBNA1BP2, CFAP144, KLHL1, CTBS, LINC01555, COX6A1, SSX2IP, TFDP1, PLA2G1B, MSI1, SIRT4, CTDP1, MTF1, YRDC, C1orf122, MANEAL, LINC01343, MCOLN2, LPAR3, KRR1, GLIPR1, TTLL7,
EPHA10, ODF2L, CLCA2, ST3GAL3, EPYC, RBM26, LMO4, LINC01140, CDC16, UPF3A, NDFIP2, TRIAP1, ZNF664-RFLNA, FRY, LINC00359, LOC643339, SPRY2, HS2ST1, COL24A1, GRTP1, LAMP1, CUL4A, DCUN1D2, SLC9D1, CTAGE11P,
DNALI1, AK5, AGBL4, GNL2, TXNRD1, GGACT, RNF113B, OXGR1, SPACA7, MIR3170, SOX1, DUSP6, SNIP1, USP15, RNF10, MIR3659, FOXJ3, GUCA2A, GUCA2B, LINC00381, PARD6G-AS1, C12orf56, MPL, TIE1, LOC100507377,
AIRIM, CDCA8, PCCA, ZIC5, ZIC2, POC1B, UCHL3, SALL3, LINC00347, PARD6G, LMO7DN, LOC646626, BCL10, BAGE, INPP5B, MIR4423, MCOLN3, SYDE2, C1orf52, DNAI3, CLCA4, CLCA1, LINC00351, GATC, SRSF9,
DYNLL1, NRAV, LINC01364, COQ5, TUBGCP3, ADPRHL1, CCDC60, SH3GLB1, JAK1, LOC100131655, LINC00908, SELENOF, MIR2681, MIR4705, ADNP2, FHAD1, ATP11AUN, LMO7, IPO5, NALCN-AS1, ARGLU1-DT, ITGBL1, LINC00443, EFNB2, ARGLU1,
CCDC38, GPR183, GPR18, NFATC1, CLDN10-AS1, FHL3, UTP11, POU3F1, SF3A3, HELB, IRAK3, MCF2L-AS1, XPOT, ATP9B, TEX29, ZNF516, SLC15A1, STK24, LOC339298, ABHD13, METTL21C, TPP2, MGC27382, CLDN10, CLCA3P
